# TSH signaling pathway(Homo sapiens)

Organism: Homo sapiens
Source: Harmonizome dataset WikiPathways Pathways 2014
Set type: pathway

Genes (67):
MTOR, PAX8, CCNE1, MAPK3, JUN, FOS, GNAQ, MYC, RB1, RALGDS, ADCY2, RPS6KA1, ADCY3, JAK1, AKT1, CDK2, GNAI2, MYL12B, CDK4, CCND3, SCRIB, CDKN1B, TTF2, JAK2, TSHB,
RAP1GAP, MAPK14, MAP2K1, GNAI3, STAT1, GNAS, RAF1, GNAO1, APEX1, TSHR, PIK3R2, STAT3, CREB1, SRC, GNG2, EGR1, HRAS, GNB1, GNAI1, CGA, RAP1B, PIK3R1, GNA12, PLD1, PIK3CA,
BRAF, IGF1R, RPS6KB1, RAP1A, PDE4D, RBL2, LOC100996792, MAP2K6, MAPK1, KCNIP3, PLCB1, MAP2K3, E2F1, PDPK1, RPS6, TTF1, GNA13

Link: http://www.wikipathways.org/instance/WP2032_r79960
